Organism: Homo sapiens
Source: Enrichr library GO Molecular Function 2026
Set type: genes annotated to a Gene Ontology molecular function
Resource: http://www.geneontology.org/

Genes (13):
- SGK1 (serum/glucocorticoid regulated kinase 1)
- VAMP8 (vesicle associated membrane protein 8)
- STX8 (syntaxin 8)
- SGK3 (serum/glucocorticoid regulated kinase family member 3)
- CHRNA7 (cholinergic receptor nicotinic alpha 7 subunit)
- BSND (barttin CLCNK type accessory subunit beta)
- CFTR (CF transmembrane conductance regulator)
- CLCN2 (chloride voltage-gated channel 2)
- VTI1B (vesicle transport through interaction with t-SNAREs 1B)
- NHERF1 (NHERF family PDZ scaffold protein 1)
- STX1A (syntaxin 1A)
- ANO9 (anoctamin 9)
- STX7 (syntaxin 7)

Set: Chloride Channel Regulator Activity (GO:0017081)
